# CAAX-box protein processing

Organism: Danio rerio
Source: Gene Ontology annotations
Aspect: biological process
Evidence codes: IBA biological aspect of ancestor; IEA electronic annotation

The second process in a series of specific posttranslational modifications to the CAAX box region of CAAX box proteins, in which the last three amino acids of the protein (AAX) are removed by proteolysis.

Genes annotated directly (2):
- rce1a (Ras converting CAAX endopeptidase 1a): involved in, IEA; IBA
- rce1b (Ras converting CAAX endopeptidase 1b): involved in, IEA

Identifier: GO:0071586
Parent terms: is a protein processing; part of CAAX-box protein maturation
